Organism: Mus musculus
Source: Enrichr library MGI Mammalian Phenotype Level 4 2024
Set type: genes associated with a phenotype
Resource: http://www.informatics.jax.org/

Genes (34):
Afg3l2, Atp2b2, Atp8a2, Bckdk, Cdh23, Drd3, Espn, Fezf1, Foxp2, Gabrb3, Gria2, Grid2, Grxcr1, Hoxa1, Hoxb1, Hoxc8, Hprt1, Kcna1, Kcne1, Lama2, Mmp24, Myo6, Myog, Nell1, Nid1,
Npas3, Olig2, Pcdh15, Polb, Scn8a, Shank3, Slc17a6, Tor1a, Ush1g

Gene list: Abnormal Reflex MP:0001961
